bronchiolitis obliterans
Mus musculus, Rat Genome Database disease ontology annotations

A obstructive lung disease involving obstruction of the bronchioles due to inflammation and fibrosis which occurs as a complication of various lung conditions or physiological insults.

Identifier: DOID:2799
Synonyms: bronchiolitis exudativa; bronchiolitis fibrosa obliterans; Constrictive Bronchiolitides; Constrictive Bronchiolitis; Exudative Bronchiolitides; Exudative Bronchiolitis
Parent terms: is a bronchiolitis; is a interstitial lung disease
Child terms with annotated genes: Organizing Pneumonia (2)
Evidence codes: IEP expression pattern; IMP mutant phenotype; ISO sequence orthology

Genes annotated directly (35):
- Ace (angiotensin I converting enzyme): ISO PMID:17097496
- Adora2a (adenosine A2a receptor): IMP PMID:19766783
- Ccl17 (C-C motif chemokine ligand 17): ISO PMID:18785972
- Ccl2 (C-C motif chemokine ligand 2): ISO PMID:14611812
- Ccl22 (C-C motif chemokine ligand 22): ISO PMID:20628341
- Ccl5 (C-C motif chemokine ligand 5): ISO PMID:14611812; ISO PMID:19840961
- Ccl7 (C-C motif chemokine ligand 7): ISO PMID:22215510
- Ccr2 (C-C motif chemokine receptor 2): IEP PMID:11518728
- Cd86 (CD86 antigen): ISO PMID:11266944
- Csf2 (colony stimulating factor 2 (granulocyte-macrophage)): ISO PMID:18557728
- Cxcl10 (C-X-C motif chemokine ligand 10): IEP PMID:16709871; IMP PMID:12097412; ISO PMID:12097412
- Cxcl11 (chemokine (C-X-C motif) ligand 11): IEP PMID:12097412; ISO PMID:12097412
- Cxcl9 (C-X-C motif chemokine ligand 9): IEP PMID:16709871; IMP PMID:12097412; ISO PMID:12097412
- Cxcr3 (C-X-C motif chemokine receptor 3): IMP PMID:12097412; IMP PMID:16709871
- Edn1 (endothelin 1): ISO PMID:9595474
- Foxp3 (forkhead box P3): ISO PMID:19840961
- Gzmb (granzyme B): ISO PMID:19737140
- Hmox1 (heme oxygenase 1): IMP PMID:12973103
- Ifng (interferon gamma): ISO from CTD PMID:16137903
- Il13 (interleukin 13): IMP PMID:17182591; ISO PMID:17182591
- Il13ra1 (interleukin 13 receptor, alpha 1): IEP PMID:17182591
- Il13ra2 (interleukin 13 receptor, alpha 2): IMP PMID:17182591
- Il17a (interleukin 17A): IEP PMID:20393404
- Il1rn (interleukin 1 receptor antagonist): ISO PMID:11889437
- Il4 (interleukin 4): ISO PMID:18557728
- Il6 (interleukin 6): IEP PMID:20393404
- Mbl2 (mannose-binding lectin (protein C) 2): resistance, ISO PMID:19104434
- Mmp9 (matrix metallopeptidase 9): ISO PMID:20417130
- Muc1 (mucin 1, transmembrane): ISO PMID:16969297
- Nod2 (nucleotide-binding oligomerization domain containing 2): ISO PMID:18158963
- Nos2 (nitric oxide synthase 2, inducible): ISO PMID:11112135
- Nos3 (nitric oxide synthase 3, endothelial cell): ISO PMID:15136885
- Scgb1a1 (secretoglobin, family 1A, member 1): ISO PMID:11981419
- Sftpd (surfactant associated protein D): ISO PMID:18347569
- Tlr9 (toll-like receptor 9): ISO PMID:20227302

Further genes annotated to more specific terms (2):
- Tnfrsf1b (tumor necrosis factor receptor superfamily, member 1b)
- Tnfrsf1a (tumor necrosis factor receptor superfamily, member 1a)
